Organism: Danio rerio
Source: ZFIN single-gene phenotypes, by affected structure or process
Aspect: zebrafish anatomy
Further genes annotated only to more specific terms: 508

Genes whose perturbation gives this phenotype (79):
- agap2 (ArfGAP with GTPase domain, ankyrin repeat and PH domain 2): (blood vessel decreased amount) y1Tg + MO1-agap2 + MO2-agap2 ZDB-PUB-170214-207; (morphology) y1Tg + MO1-agap2 + MO2-agap2 ZDB-PUB-170214-207; (vasculature development process quality) y1Tg + MO1-agap2 + MO2-agap2 ZDB-PUB-170214-207; 1 more
- amotl2a (angiomotin like 2a): (blood circulation decreased occurrence) s843Tg; sd2Tg + MO1-amotl2a ZDB-PUB-140513-22
- amotl2b (angiomotin like 2b): (blood circulation decreased occurrence) s843Tg; sd2Tg + MO1-amotl2b + MO2-amotl2b + MO3-amotl2b ZDB-PUB-140513-22
- apoc2 (apolipoprotein C2): (lipid increased amount) apoc2<sd38/sd38> ZDB-PUB-150606-8
- arl4aa (ARF like GTPase 4Aa): (decreased distribution) ci5Tg; um14Tg + MO1-arl4aa ZDB-PUB-200403-200
- atp2a2b (ATPase sarcoplasmic/endoplasmic reticulum Ca2+ transporting 2b): (malformed) s843Tg + MO1-atp2a2b ZDB-PUB-190511-6
- calcrla (calcitonin receptor like receptor a): (morphology) y1Tg + MO1-calcrla ZDB-PUB-080311-8
- cald1b (caldesmon 1b): (broken) WT + MO1-cald1b ZDB-PUB-081105-18; (morphology) WT + MO1-cald1b ZDB-PUB-081105-18
- ccm2 (CCM2 scaffold protein): (dilated) ccm2<hi296aTg/hi296aTg>; y1Tg ZDB-PUB-080515-7
- ccn1l2 (cellular communication network factor 1, like 2): (sprouting angiogenesis process quality) s843Tg + MO2-ccn1l2 ZDB-PUB-190821-7; (sprouting angiogenesis process quality) s843Tg + MO1-ccn1l2 ZDB-PUB-190821-7
- cds2 (CDP-diacylglycerol synthase (phosphatidate cytidylyltransferase) 2): (malformed) cds2<cas008/cas008>; y1Tg ZDB-PUB-190911-5; (malformed) y1Tg + MO2-cds2 ZDB-PUB-190911-5; (malformed) cds2<y54/y54>; y1Tg ZDB-PUB-200307-18
- col5a1 (collagen type V alpha 1 chain): (hemorrhagic) col5a1<ca109/ca109> ZDB-PUB-201027-17
- cpn1 (carboxypeptidase N subunit 1): (decreased amount) TL + MO3-cpn1 ZDB-PUB-170514-3; (blood circulation decreased process quality) sd2Tg; y1Tg + MO3-cpn1 ZDB-PUB-170514-3
- cyp11a1.1 (cytochrome P450 family 11 subfamily A member 1, tandem duplicate 1): (malformed) s843Tg + MO3-cyp11a1.1 ZDB-PUB-190511-6
- dcbld2 (discoidin, CUB and LCCL domain containing 2): (angiogenesis process quality) s896Tg; y7Tg + MO3-dcbld2 ZDB-PUB-131122-20
- ddx6 (DEAD-box helicase 6): (morphology) WIK + MO1-ddx6 ZDB-PUB-160805-3
- ddx61 (DEAD (Asp-Glu-Ala-Asp) box helicase 61): (morphology) WIK + MO1-ddx61 ZDB-PUB-160805-3
- dll4 (delta like canonical Notch ligand 4): (branchiness) y1Tg + MO3-dll4 ZDB-PUB-090511-24; (blood vessel endothelial cell decreased amount) ncv69Tg; s939Tg + MO3-dll4 ZDB-PUB-190116-4
- dre-mir-130a-1 (microRNA 130a-1): (morphology) y1Tg + MO1-dre-mir-130a-1 ZDB-PUB-171213-15
- dre-mir-216a (microRNA 216a-1): (blood vessel morphogenesis process quality) la116Tg + MO1-dre-mir-216a + MO2-dre-mir-216a ZDB-PUB-150204-8
- elmo1 (engulfment and cell motility 1 (ced-12 homolog, C. elegans)): (sprouting angiogenesis decreased occurrence) elmo1<zf3695/zf3695>; y1Tg ZDB-PUB-220726-21; (sprouting angiogenesis process quality) elmo1<zf3695/zf3695>; y1Tg ZDB-PUB-220726-21
- enpp2 (ectonucleotide pyrophosphatase/phosphodiesterase 2): (malformed) s843Tg + MO6-enpp2 ZDB-PUB-140516-2
- etsrp (ETS1-related protein): (malformed) etsrp<y11/y11>; y1Tg ZDB-PUB-200307-18; (morphology) ci5Tg; y1Tg + MO2-etsrp ZDB-PUB-180513-11; (morphology) nim5Tg; y1Tg + MO2-etsrp ZDB-PUB-180513-11; 2 more
- fermt2 (FERM domain containing kindlin 2): (malformed) s843Tg + MO1-fermt2 + MO2-fermt2 ZDB-PUB-110317-35
- flt1 (fms related receptor tyrosine kinase 1): (dorsal region has extra parts of type vascular sprouts) flt1<bns29/bns29>; ci1Tg ZDB-PUB-161118-6; (dorsal region has extra parts of type blood vessel) flt1<bns29/bns29>; ci1Tg ZDB-PUB-161118-6
- g6pd (glucose-6-phosphate dehydrogenase): (mural cell decreased size) g6pd<sa24272/sa24272> ZDB-PUB-220202-33; (mural cell decreased amount) g6pd<sa24272/sa24272> ZDB-PUB-220202-33
- gata2a (GATA binding protein 2a): (morphology) gata2a<um27/um27>; la116Tg ZDB-PUB-111011-4
- gbf1 (golgi brefeldin A resistant guanine nucleotide exchange factor 1): (blood vessel endothelial cell apoptotic) gbf1<tsu3994/tsu3994>; s843Tg ZDB-PUB-161224-23
- gdf6a (growth differentiation factor 6a): (hemorrhagic) WT + MO3-gdf6a ZDB-PUB-021106-13; (broken) WT + MO1-gdf6a ZDB-PUB-171230-1; (increased amount) gdf6a<s327/s327> ZDB-PUB-171230-1; 3 more
- gipc1 (GIPC PDZ domain containing family, member 1): (sprouting angiogenesis decreased occurrence) gipc1<skt1/skt1>; y1Tg ZDB-PUB-190507-27
- glrx2 (glutaredoxin 2): (malformed) y1Tg + MO1-glrx2 ZDB-PUB-140113-13
- grik5 (glutamate ionotropic receptor kainate type subunit 5): (broken) la116Tg + MO1-grik5 ZDB-PUB-190305-2
- gsk3ba (glycogen synthase kinase 3 beta, genome duplicate a): (angiogenesis process quality) y1Tg + MO1-gsk3ba ZDB-PUB-140728-21
- gtpbp1l (GTP binding protein 1, like): (decreased amount) WT + MO1-gtpbp1l ZDB-PUB-221224-8; (vein decreased amount) WT + MO1-gtpbp1l ZDB-PUB-221224-8
- hhex (hematopoietically expressed homeobox): (morphology) hhex<s722/s722>; s843Tg ZDB-PUB-180715-2; (morphology) hhex<s722/s722>; nz101Tg ZDB-PUB-180715-2; (morphology) hhex<s721/s721>; nz101Tg ZDB-PUB-180715-2
- iars1 (isoleucyl-tRNA synthetase 1): (angiogenic sprout increased amount) iars1<y68/y68>; y1Tg ZDB-PUB-160130-9; (angiogenesis increased occurrence) iars1<y68/y68>; y1Tg ZDB-PUB-160130-9
- igf2a (insulin like growth factor 2a): (increased accumulation blood) AB + MO1-igf2a ZDB-PUB-090921-16
- igf2b (insulin like growth factor 2b): (increased accumulation blood) AB + MO3-igf2b ZDB-PUB-090921-16
- kdrl (kinase insert domain receptor like): (malformed) kdrl<y17/y17>; y1Tg ZDB-PUB-200307-18
- krit1 (KRIT1 ankyrin repeat containing): (dilated) krit1<t26458/t26458> ZDB-PUB-080515-7; (dilated) y1Tg + MO3-krit1 ZDB-PUB-080515-7; (dilated) krit1<t26458/t26458>; y1Tg ZDB-PUB-080515-7
- linc.alien (linc RNA alien): (vasculature development process quality) y1Tg + MO1-linc.alien + MO2-linc.alien ZDB-PUB-170214-207; (blood vessel decreased length) y1Tg + MO1-linc.alien + MO2-linc.alien ZDB-PUB-170214-207; (morphology) y1Tg + MO1-linc.alien + MO2-linc.alien ZDB-PUB-170214-207; 1 more
- linc.terminator: (vasculature development process quality) y1Tg + MO1-linc.terminator + MO2-linc.terminator ZDB-PUB-170214-207; (blood vessel increased amount) y1Tg + MO1-linc.terminator + MO2-linc.terminator ZDB-PUB-170214-207; (morphology) y1Tg + MO1-linc.terminator + MO2-linc.terminator ZDB-PUB-170214-207; 1 more
- lrp1aa (low density lipoprotein receptor-related protein 1Aa): (morphology) s843Tg; sd2Tg + MO1-lrp1aa + MO4-tp53 ZDB-PUB-120718-11; (morphology) s843Tg + MO1-lrp1aa + MO4-tp53 ZDB-PUB-120718-11; (morphology) s843Tg; sd2Tg + MO1-lrp1aa ZDB-PUB-120718-11; 2 more
- lrp1ab (low density lipoprotein receptor-related protein 1Ab): (morphology) s843Tg + MO1-lrp1ab ZDB-PUB-120718-11
- mir30a (microRNA 30a): (lacks parts or has fewer parts of type blood vessel endothelial cell filopodium) y1Tg + MO1-mir30a ZDB-PUB-130710-115
- ndufb11 (NADH:ubiquinone oxidoreductase subunit B11): (morphology) sd2Tg; y1Tg + MO1-ndufb11 + MO2-ndufb11 ZDB-PUB-150430-5
- nr2f1a (nuclear receptor subfamily 2, group F, member 1a): (blood circulation disrupted) sd2Tg; y1Tg + MO3-nr2f1a ZDB-PUB-140827-3
- nr2f2 (nuclear receptor subfamily 2, group F, member 2): (non-functional) sd2Tg; y1Tg + MO1-nr2f2 ZDB-PUB-110613-5
- ntn1a (netrin 1a): (lacks all parts of type parachordal vessel) y1Tg + MO2-ntn1a ZDB-PUB-060703-18
- pdgfra (platelet-derived growth factor receptor, alpha polypeptide): (blood circulation decreased process quality) pdgfra<b1059/b1059> ZDB-PUB-210728-39
- pdgfrb (platelet-derived growth factor receptor, beta polypeptide): (capillary increased diameter) pdgfrb<sa16389/sa16389>; ncv1Tg; ncv22Tg ZDB-PUB-210728-39; (capillary lacks all parts of type mural cell) pdgfrb<sa16389/sa16389>; ncv1Tg; ncv22Tg ZDB-PUB-210728-39
- plcg1 (phospholipase C, gamma 1): (malformed) plcg1<y10/y10>; y1Tg ZDB-PUB-200307-18
- plxnd1 (plexin D1): (sprouting angiogenesis increased occurrence) plxnd1<fov01b/fov01b>; y1Tg ZDB-PUB-190507-27; (sprouting angiogenesis decreased occurrence) plxnd1<skt6/skt6>; y1Tg ZDB-PUB-190507-27; (sprouting angiogenesis increased occurrence) y1Tg + MO2-plxnd1 ZDB-PUB-190507-27; 2 more
- pnn (pinin, desmosome associated protein): (increased branchiness) y1Tg + MO1-pnn ZDB-PUB-120727-18; (increased branchiness) y1Tg + MO2-pnn ZDB-PUB-120727-18
- pou3f2b (POU class 3 homeobox 2b): (morphology) y1Tg + MO3-pou3f2b ZDB-PUB-170323-19; (decreased amount) WIK + MO1-pou3f2b ZDB-PUB-170323-19; (decreased amount) WIK + MO3-pou3f2b ZDB-PUB-170323-19; 1 more
- ptger3 (prostaglandin E receptor 3 (subtype EP3)): (increased amount) WT + MO1-ptger3 ZDB-PUB-170304-5
- rapgef1a (Rap guanine nucleotide exchange factor (GEF) 1a): (increased branchiness) y1Tg + MO1-rapgef1a ZDB-PUB-210410-8; (morphology) y1Tg + MO1-rapgef1a ZDB-PUB-210410-8; (morphology) y1Tg + MO2-rapgef1a ZDB-PUB-210410-8; 1 more
- rasip1 (Ras interacting protein 1): (broken) y7Tg + MO1-rasip1 + MO4-tp53 ZDB-PUB-130807-5; (broken) s843Tg; sd2Tg + MO1-rasip1 + MO4-tp53 ZDB-PUB-130807-5
- rbm24a (RNA binding motif protein 24a): (disorganized) zn1Tg + MO1-rbm24a ZDB-PUB-111027-38; (hypoplastic) zn1Tg + MO1-rbm24a ZDB-PUB-111027-38
- rbm24b (RNA binding motif protein 24b): (hypoplastic) zn1Tg + MO1-rbm24b ZDB-PUB-111027-38; (disorganized) zn1Tg + MO1-rbm24b ZDB-PUB-111027-38
- sars1 (seryl-tRNA synthetase 1): (branchiness) sars1<ko095/ko095>; y1Tg ZDB-PUB-090511-24
- sec14l8 (SEC14-like lipid binding 8): (absent) sec14l8<tsu36cd/tsu36cd> ZDB-PUB-190410-5; (decreased amount) sec14l8<tsu36cd/tsu36cd>; s843Tg ZDB-PUB-190410-5
- sel1l (SEL1L adaptor subunit of SYVN1 ubiquitin ligase): (hemorrhagic) s843Tg; sd2Tg + MO2-sel1l ZDB-PUB-171208-7
- sema3aa (sema domain, immunoglobulin domain (Ig), short basic domain, secreted, (semaphorin) 3Aa): (lymph vessel morphogenesis decreased process quality) sema3aa<sa10241/sa10241>; nz101Tg/nz101Tg; y1Tg/y1Tg ZDB-PUB-221008-3
- sema3c (sema domain, immunoglobulin domain (Ig), short basic domain, secreted, (semaphorin) 3C): (lymph vessel morphogenesis decreased process quality) sema3c<sa15161/sa15161>; nz101Tg/nz101Tg; y1Tg/y1Tg ZDB-PUB-221008-3
- sirt1 (sirtuin 1): (spatial pattern) y1Tg + MO1-sirt1 ZDB-PUB-071023-16; (spatial pattern) y1Tg + MO2-sirt1 ZDB-PUB-071023-16
- slc22a2 (solute carrier family 22 member 2): (malformed) s843Tg + MO1-slc22a2 ZDB-PUB-190511-6
- snord118a: (disorganized) snord118a<ue501/ue501>; s843Tg ZDB-PUB-200504-2
- snx5 (sorting nexin 5): (blood vessel morphogenesis process quality) la116Tg + MO1-snx5 + MO2-snx5 ZDB-PUB-150204-8
- tal1 (T-cell acute lymphocytic leukemia 1): (decreased size) tal1<t21384/t21384>; y1Tg ZDB-PUB-070828-1
- tars1 (threonyl-tRNA synthetase 1): (angiogenic sprout increased amount) tars1<y58/y58>; y1Tg ZDB-PUB-160130-9; (branching involved in blood vessel morphogenesis decreased process quality) tars1<rj36/rj36>; s843Tg/s843Tg ZDB-PUB-211027-3; (angiogenesis increased occurrence) tars1<y58/y58>; y1Tg ZDB-PUB-160130-9; 5 more
- tbx20 (T-box transcription factor 20): (morphology) AB + MO1-tbx20 ZDB-PUB-021105-11
- tek (TEK tyrosine kinase, endothelial): (endothelial cell decreased amount) s843Tg/+ + MO1-tek + MO2-tek ZDB-PUB-201002-55; (endothelial cell decreased amount) s843Tg/+ + MO1-tek ZDB-PUB-201002-55
- tnnt2a (troponin T type 2a (cardiac)): (blood vessel lumenization decreased process quality) zn1Tg + MO1-tnnt2a ZDB-PUB-130410-33; (morphology) s843Tg + MO1-tnnt2a ZDB-PUB-130213-4; (decreased amount) WT + MO1-tnnt2a ZDB-PUB-151028-6
- tram1 (translocation associated membrane protein 1): (malformed) s843Tg + MO1-tram1 ZDB-PUB-190511-6
- tspan18a (tetraspanin 18a): (decreased distribution) y1Tg + MO2-tspan18a (TU) ZDB-PUB-200724-5
- ubiad1 (UbiA prenyltransferase domain containing 1): (hemorrhagic) ubiad1<s847/s847>; s843Tg ZDB-PUB-130213-4; (morphology) ubiad1<bns31131/bns31131> ZDB-PUB-130213-4; (hemorrhagic) ubiad1<bns31131/bns31131> ZDB-PUB-130213-4
- uxt (ubiquitously-expressed, prefoldin-like chaperone): (artery increased amount) AB + MO2-uxt ZDB-PUB-150127-13; (decreased amount) AB + MO2-uxt ZDB-PUB-150127-13
- vhl (von Hippel-Lindau tumor suppressor): (mislocalised) vhl<hu2117/hu2117>; sh144Tg/sh144Tg ZDB-PUB-200508-9; (blood vessel increased amount) vhl<hu2081/+>; vhl<hu2117/+>; s843Tg ZDB-PUB-100330-19; (morphology) vhl<hu2117/hu2117>; y1Tg ZDB-PUB-150414-6

Phenotype: trunk vasculature
Is an interconnected tubular multi-tissue structure that contains fluid that is actively transported around trunk.
Identifier: ZFA:0005024
Parent terms: is a anatomical entity; is a vasculature; part of trunk
Child terms with annotated genes: dorsal aorta (241); common cardinal vein (33); posterior cardinal vein (89); intersegmental vessel (363); dorsal longitudinal anastomotic vessel (116); parachordal vessel (33); subintestinal vein (55); hepatic sinusoid (6)
